# CIT (citron rho-interacting serine/threonine kinase)

Organism: Homo sapiens
Source: KEA3, PhosphoSitePlus 2021 library
Content: substrates from PhosphoSitePlus

Substrates (1):
MYL9
